Organism: Homo sapiens
Source: GTRD 20.06
Method: at least one ChIP-seq meta-cluster of the factor in the promoter, -1000 to +100 bp from the transcription start site

Bound genes (1235):
KDM4A, ZNF362, TDRD7, CRTC3-AS1, AL590705.1, GRIPAP1, SELENOH, NFE2, ENSG00000280407, YAF2, APLP1, ITGA7, USP44, ZNF500, BLOC1S1, HEATR1, SFN, ZKSCAN8, AKAP8, STK11, AC124069.1, ARRDC3, OBSL1, SZRD1, SREBF1,
TVP23C-CDRT4, LARS1, FLAD1, TMC4, PPHLN1, FBXL19-AS1, ENSG00000265798, TTC13, SAMD14, COX16, AGBL5-AS1, KLHL28, IRF3, DYRK1B, ATG9B, MAP2K5, AC011243.1, DNAI3, NPHP4, HOMER3, YARS1, MIR4519, SYNJ2BP-COX16, ENSG00000279482, SQOR,
RPL18, ZFHX2, TMEM218, PNRC2, IL12RB1, LHFPL4, CDK4, CCDC163, TADA1, PATL1, C5orf22, DUSP14, S100PBP, ENSG00000225675, NFKBIB, ENSG00000273674, PYGM, COMMD3, ENSG00000276784, MMACHC, ABCA5, ZFP64, GTPBP6, IKBKB-DT, RAB5B,
MFAP3, SLC38A6, ZBTB35, POLR1B, AC121761.2, LINC02458, ANKRD13C-DT, RNF115, CIP2A, PFDN1, TMEM186, SLC2A8, SNORD118, OSBPL8, ENSG00000228952, COL5A1, ATP2C1, WDFY1, LIN28B, TNFAIP2, PIGN, COL9A3, DGKZ, BMP8B, CHKB,
IDE, SLC22A11, NUP153, ARID1A, AC022784.3, PROSER1, E4F1, NID1, QNG1, RCOR1, STRA6, FHL1P1, UBE2V1, LSP1, NRG4, PLXNB3, Y_RNA, ENSG00000229766, TENT5C, CCL3-AS1, GOLGB1, ENSG00000257155, ENSG00000228327, PDE4D, KAZALD1,
CCNG1, AC093620.1, ENSG00000267314, RASD2, SPSB4, CSNK1A1, TAPBP, HECW2, ERI2, ENSG00000250770, TCTN1, PAXBP1, SGMS1, FTCD, FAM133GP, RAD51C, ENSG00000270562, EXOC2, COL4A2, FZD3, ENSG00000245552, CXXC5, ENSG00000258048, ENSG00000266036, SREK1,
RAET1K, ENSG00000258655, TK2, SCAMP5, H2AC4, OGT, AGPAT4, YIPF5, ANKRD13C, TVP23B, RNU4-60P, MIR4521, WSCD1, TUBG2, ENSG00000258101, ZSCAN31, AARS1, CNN3, CDH23, AC090630.1, RERE, RUSC1, PCBP3, KRAS, FLOT1,
ATP1B3, BCAR3, MIR1-1HG, NT5M, SEC61G, AL627171.1, CLPB, ADHFE1, BORCS7, ISG20, TM2D1, ENSG00000261717, AC027601.3, CRYL1, HM13-AS1, AP1G1, ANAPC2, CSF3R, HOXB-AS3, SPEN, C5orf34, TRMT5, AGBL3, MCTS2, KSR1,
RNU6-1010P, ANO8, PSMB5, ZNF829, GPR157, ENSA, VPS33B-DT, GINS2, ERCC3, MRM2, RPL5, NR2F1, TSPAN12, C5AR1, TRIB1, ENSG00000268173, CARS2, CUTA, PRR14, NICN1, AL354824.1, ZNF616, BEST3, ENSG00000253125, GPD1,
SLC1A3-AS1, CAMKK1, DMAP1, ZMYM5, ATF2, CPEB4, ENSG00000254732, PRPF18, KDM4B, MAP3K15, GOT2, C4orf50, NOL4L, CBFA2T2, PEX11A, ACTB, ZNF160, RIC8A, DROSHA, TASOR2, SDCBPP3, ROGDI, DST, WEE1, AKR1A1,
MBLAC1, CSK, SPECC1, POLR2F, ZMYM4, FGGY, RABGAP1L, SMARCC2, LOC100419058, AC231533.1, GNG12-AS1, GUSBP2, PCSK7, SARS2, TBCD, USP4, ENSG00000253227, HOXC4, LRRC24, VARS2, RFFL, NINJ2, THAP1, RASSF2, TRIM2,
DOCK5, ITGA9, RNF13, ORC4, ZNF133, DCDC2, MPZL1, SLC25A30, RNF19A, PEAR1, VWA7, MCFD2, NLGN1, ARHGAP27, MAST4, S100A13, FAM199X, FBXL19, ZNF436, YAP1-DT, TMEM9, FAAP24, VMAC, SMC1A, NPTX1,
RGL2, EVL, RAI14, HSPA8, TUBA1C, NRCAM, EPRS1, ZNF568, CHD1, ENSG00000243621, LINC02453, PSMA5, ATP5MK, HM13, LARGE2, LOC105372480, ATF6B, MPND, ENSG00000249069, RNU7-179P, RPA3, GTF2H4, SV2C, CFAP65, DCLRE1B,
SEC61A1, CGA, BCAP29, ENSG00000283189, MTCO3P12, BMS1P4-AGAP5, BLM, RUNX2, CFDP1, TNS2, CHKB-CPT1B, EPN3, AC027682.4, ADAMTS13, RBPJ, AC009686.2, CFAP57, NCEH1, FAM186A, MIR4661, ENSG00000227014, SEH1L, ZDHHC2, DCTD, TLE6,
ENSG00000250362, RBMS3, IMP3, JAKMIP2, DZIP3, ACHE, ZNF711, ZNF672, PRPH, PAK4, ENSG00000223768, TJP2, MCTS1, C9orf43, ENSG00000275406, TREX1, ENSG00000231170, SRD5A3, ARHGEF7, PRKCG, ROM1, GRHL3, SBK2, ENSG00000279527, SLC25A15,
DHRS4-AS1, ALOXE3, WDR62, PDE9A, CEP89, PHB1, NFYA, RNF103, UTP6, SLC30A10, DNA2, RGL1, THAP10, LOC124900414, AC243585.2, EP400P1, KIF22, TTC24, JPX, ENSG00000267173, ACVR1C, AD000671.3, ZNF892, ENSG00000227391, ASB6,
SESN3, LETM2, DRC7, PEX13, LINC01523, C1RL-AS1, SLC11A2, TRAK2, ENSG00000204055, TEX10, SEPTIN9, TJAP1, TVP23C, IPO9, SNORA10, IL23A, ARV1, TBCB, EEF1AKMT3, OSBPL3, RNU4ATAC16P, PACS1, NEK2, CLDN14-AS1, MAPK8IP3,
ENSG00000269145, SEC24B, CIBAR1-DT, WDR55, PARP1, AGAP3, BMPR1B, ENSG00000279161, ALDOA, WDR93, ITPR1, ZNF737, RNF125, HACD2, DENND4A, DCUN1D3, TMEM184A, NHLRC3, SLC25A14, NDEL1, ZNF420, ENSG00000272647, ARHGAP33, AC015813.1, CSTB,
DLD, KCTD16, TOGARAM1, PADI2, MIR762HG, ENSG00000227702, FMR1-AS1, PLAUR, TLCD2, HIGD2B, ZGRF1, TATDN3, SLC46A3, ENSG00000228903, SLC12A6, LOC124901355, GTPBP3, PNPLA8, STUM, SMPDL3A, LCN15, RNF145, MEGF10, AL133245.1, TPM3P9,
PMEL, ZNF668, ETV2, ZNF761, LINC01972, SPRY1, SPMIP8, GTPBP8, GAL3ST4, QRICH1, BCAT2, KDM5A, NFKBIL1, MIR4488, GSAP, MGST1, ATP5MC2, EBNA1BP2, KIAA1217, MAP4K1, ACIN1, KCNAB2, ENSG00000275017, GSK3B-DT, REPS1,
PARN, CXADR, HSD17B1-AS1, ATP6V1G1P5, SYNJ2BP, SMKR1, RIF1, ZNF233, ZNF391, DYNC2LI1, HNRNPC, KIAA0825, ENSG00000253959, RNU11, HHAT, GNAI3, STAT6, ENSG00000251391, ENSG00000254483, RIBC1, LINC01132, ENSG00000259609, ZNF565, RBMS3-AS3, ZNF285,
PPP6R3, ENSG00000269151, KIF20B, MARCHF6, MIR7850, ENSG00000236164, FBXO27, FGF1, HSPB6, PNCK, CNOT2, ENSG00000279422, RNF10, LTBP4, SH3KBP1, CD72, MYOCD-AS1, ATP6V1G2, MXD3, AC005837.4, AOPEP, WDR25, AC068492.1, ANXA2R, IPO4,
AL691420.1, ENSG00000267740, LINC00957, SUPV3L1, SCUBE2, ENSG00000255992, MPG, PILRA, ENSG00000280265, RSBN1, TMBIM1, ARHGEF37, PTGES3, TBX18, LINC01569, HIP1R, SLC25A21, SULT1A1, AC068831.6, FAM8A1, BTN3A3, ZBED8L, LINC01778, NUFIP2, CTBP2,
NTN3, TLL2, ITSN1, ABCG4, RBBP5, LIN37, AGBL5, LINC01690, ADAMTS1, ENSG00000174840, MT1X, PITPNM1, MCF2L, SLF1, GLUD1P3, PPCDC, ATP5MC3, RELCH, SEC14L5, H2AC25, RDM1, SF1, LYPD5, MAML1, SRCAP,
NTAN1, STPG3-AS1, THAP5, ENSG00000140650, DNAJA2, STING1, PAN2, H6PD, CHMP6, ENSG00000264538, ENSG00000273004, ENSG00000271857, NIBAN1, ATP5PD, CDK15, CEACAM1, PRPF8, RGS9, MCCC1, AL355001.2, MDGA1, AC005779.1, SLC16A13, PPME1, ESCO1,
LNCMB1, PCGF6, LINC00910, AL049796.1, TTF2, ZNF570, ACP6, ILF2, CATSPERG, LNPEP, MBD5, ENSG00000188365, CD101-AS1, MT-TF, FOXK2, TIAL1, ZNF566-AS1, DLGAP5, SPTBN4, LRRC49, WDR45, ANKS3, BMS1P4, WDR7, HOXA9,
ELL, AMFR, LSMEM1, TENT5C-DT, DYRK1A, WFDC2, BAZ2B, FOSB, SMG1P3, ZNF541, ENSG00000234279, ZC3H12C, RPP21, METTL9, EXOSC8, PRPSAP2, LINC00240, DPP9, EGFL7, SPOP, AP000821.1, NAPEPLD, NUP54, ENSG00000248101, AGPAT1,
AC025766.1, ENSG00000249967, ENSG00000261348, RNU6ATAC34P, CLCN7, ZNF85, OARD1, SEC61G-DT, HOXB2, SNAP91, DCTN1, CPNE7, FICD, LYPLA2, AC005562.1, PHLPP2, ZNF460, GABARAPL1, ENSG00000274430, IPO9-AS1, ENSG00000267786, ENSG00000267322, ENSG00000258311, GLDN, AP003064.2,
ENSG00000235501, MIR933, STK40, GDI2, TTLL6, SOD2, SNRPA, GTF2B, CLVS2, WDR26, POLA2, AC142472.1, TMEM170A, CYP2J2, ENSG00000259522, ENSG00000279689, ERMN, FHIP1B, ZC3H15, ENSG00000258446, NOSIP, TLN1, ACAN, PHETA1, ENSG00000263020,
SFR1, AC003070.1, DPH1, CCDC77, KCNT1, DNAH2, ENSG00000267239, MRPS21, ZNF292, CREM, CCDC88C, ZNF584, ENSG00000263917, FMR1, MYO3B-AS1, NOAZFP, MIR760, LRP8, ADGRB3, ENSG00000229036, SPHK2, PDP2, ENSG00000239523, EEF1A1, KRT8,
CNTNAP2, HMCN1, ZNF428, NRP1, LRRC10B, DSN1, GIP, BFSP1, MIR6853, DPP8, AL158151.3, SPINT2, ENSG00000260899, ENSG00000263585, NEMF, DUSP18, IFT140, THAP11, FBXO25, TARBP2, F11R, ENSG00000278934, FAM114A2, RPS19, COQ5,
MAN1C1, EPCIP-AS1, FLII, ENSG00000281348, CDC14A, AC003965.2, RNY1, MRPL21, WEE2-AS1, ENSG00000275589, ZNF655, GLI2, RREB1, CPEB1, BCAN-AS2, PDCD2L, PIK3R2, DNAAF9, TNFSF13, PSTPIP2, EFR3B, PDE7A, DOHH, CACNA1A, TP53BP1,
NBPF1, AC074044.1, ENSG00000229666, GGT1, CCNC, YAP1, ARPC5, ENSG00000273812, SPTB, ARHGAP24, OTULINL, GOPC, DSTN, ARHGAP5, TSNAX-DISC1, UACA, HRCT1, GFI1, OSGEP, AL121578.3, MIR548AP, VPS33B, OTX1, AC132872.2, BRINP2,
AC113398.2, CRISPLD1, GPANK1, ALDH4A1, BRD4, U2AF2, C10orf95-AS1, GGNBP2, AP005131.1, ALG5, ORAI2, GLI1, DSG1-AS1, TUBD1, CDC42SE1, ZNF146, POLR3C, ENSG00000215156, LOC101927572, C1RL, ENSG00000269038, LOC646828, SYDE1, GMEB1, NSUN6,
ABR, PMVK, PDE8A, MBTPS2, PIK3AP1, RFC1, RNA5SP433, AC078850.2, ELSPBP1, SF3A3, R3HDM2-DT, AL139246.4, LGMN, TMEM101, BRD2, KLHL20, ENSG00000267188, MT-RNR1, PPIEL, B3GALNT2, NUB1, LYZL6, ERCC1, CHEK2, PEAK1,
TLCD3B, NDUFA11, ZNF138, GBA1, SYNRG, UBE2I, ZCCHC7, PDGFRL, MTMR9, MIR4664, CYBA, ITGAX, PIEZO2, LINC02366, ENSG00000259827, CCDC167, MRPL27, MFN2, MSANTD4, CD99L2, POP4, LINC02250, Metazoa_SRP, CDH13-AS2, PPT2,
PDZD2, B3GAT3, ATN1, MCM7, PDCD11, B4GALNT4, SSBP1, EFEMP2, SDSL, C2CD5, MIR302D, EME1, ZNF229, MAP4K1-AS1, SCRN3, NTMT2, AC004839.2, BBS4, MAP3K12, R3HDM2, LINC01409, REEP2, DPH3, CHKB-DT, NCSTN,
ENSG00000245322, ENOSF1, ST6GALNAC6, LINC01607, ENSG00000279122, ACTG1P12, GOT1-DT, TBC1D14, LY6G5C, HINT3, SNUPN, PHYHIP, RUSC1-AS1, ENSG00000267507, FOXN1, Z99572.1, RMC1, PCYT1A, ENDOG, POLR3G, GFAP, POLE3, NSL1, B4GALT3, NT5DC3,
PRRT1, STAT2, ATP6V1G2-DDX39B, PTCD3, LINC01431, TAB2, DHDDS, ALDH7A1, KCNK1, EXOC4, OAS2, MARCHF6-DT, ENSG00000264914, ATXN1, SUB1, AC010632.1, ENSG00000249898, LARP7, KCTD2, ARL6IP6, CCSAP, ENSG00000256248, AC006058.3, PGAM1P5, MYO3A,
ENSG00000255507, FHAD1, ENSG00000280232, MCM10, ENSG00000270316, PRRG2, ENSG00000274775, RBM26-AS1, CCKBR, ENSG00000260650, STAP2, JADE2, ENSG00000245750, PDE6B, LIMA1, ENSG00000279504, GPC1, HNRNPR, FUNDC1, ZEB1, ZFYVE16, ABHD12, EVI5, PHC2, ENSG00000231441,
NPHS1, OXNAD1, NABP1, C6orf118, DAB2, RPL27, SCAF4, COPA, SEPTIN11, RPS6KB1, ZNF460-AS1, VARS1, DDOST, SGTB, PROSER3, CCDC57, CIBAR1, ECHDC3, TBPL1, AL008718.2, RPL26, IGFBP3, CEP131, UBE2O, C9,
TSNAX-DT, ZNF429, JUP, CUL4B, ACAD9, EGLN2, PRDM4, IQANK1, SRP9, AC005225.2, ENSG00000274086, ZNF714, ENSG00000234168, LOC124903852, PHC3, PISD, UVRAG, YBX3, WDR59, TACC2, CEBPB-AS1, COMMD9, CREB3L2, CALM1, C5orf47,
PSEN1, PRELID3A, ENSG00000230021, LINC02614, TSNAX, BCRP2, HMG20A, TMCC3, ALKBH6, CFAP74, LYRM1, GGA3, BCL2L12, STC2, COPS7A, NMT1, AGPAT5, SEC22B, PRSS22, DNASE1, CCDC6, F12, MTND5P11, ENSG00000270623, CIRSR,
TOP3A, CFLAR, HIF1A, IGDCC4, EBP, IL6, NR4A1, LINC01152, ZNF92, MIR182, ARRDC1, ACTMAP, MC1R, SOAT1, MIR22HG, CSNK2B, TM9SF4, SQSTM1, SIRT2, NUP43, ZNF385A, AC016876.3, SBNO1, RAB11A, MTMR4,
ENSG00000259404, ZBTB8A, EEF2K, ARMC7, CRHR1, ODAD1, FKBP15, HNRNPD, S100A1, BNC2-AS1, ENSG00000257327, ENSG00000263963, TXNL1, METTL1, ENSG00000257921, CAMSAP2, ZFP30, CLIC1, GABPB2, PAMR1, PUS10, PGAP1, NEK2-DT, SCGN, UBXN6,
ZNF689, CDR2-DT, MIR367, FOXP1, IGHV3-30-2, NOLC1, RNF103-CHMP3, GLIPR1L1, AC114956.1, ENSG00000260488, HOGA1, GCSIR, ENSG00000237945, SELL, MYL6B, ENSG00000215158, SPNS2, NUBPL, CRYZL1, ANAPC5, SNORD21, LRP10, CLDN6, BAIAP3, AC022509.4,
RNASEL, ENSG00000263809, DLC1, MICA, RN7SKP276, ZNF566, SKAP2, MIR4681, GCLM, TNS2-AS1, EPHX1, PGGT1B, LTBP3, AC105020.6, VWCE, PHF12, ZNF287, AC090952.2, RTEL1, ZFP1, PDXK, SALL1, CDKN1A, EFHD2, ZFP36,
RPS15AP26, ENSG00000273341, RPS6, C2CD3, ENSG00000250061, TSC22D4, SACK1H, SPAG1, AKR1D1, EML3, AP000692.2, BBS1, PPP1R3B, MAML3, APEX1, PNP, ENSG00000272677, PTGES, PKN2, HLA-DMA, MIR3621, KIF3C, LOC338694, MACF1, GSR,
ENSG00000275908, ZNF543, XIAP, RNF166, TCHP, CSNK1D, PXN, NDUFA5, SNORA14B, DNAJB9, SYTL1, ZNF708, PTPRF, TEX14, ZNF569, CDR2, AL035701.1, ENSG00000228909, HOXB-AS1, KANK3, AL355607.1, PRSS16, TGFBI, PNMT, AL360012.1,
ENSG00000232065, IQSEC2, ENSG00000004866, ENSG00000184012, CNEP1R1, OSBPL7, MRPS31P5, ITGA11, SEPTIN9-DT, GOT1

Factor: ZNF134 (zinc finger protein 134)
